Organism: Homo sapiens
Source: Enrichr library ENCODE TF ChIP-seq 2015 (part 2 of 2)
Set type: target genes near binding peaks of a transcription factor in ChIP experiments
Resource: http://genome.ucsc.edu/ENCODE/downloads.html

Genes, continued:
MTCH1, MMP28, ZFYVE19, SUPV3L1, CPSF3, ZGPAT, COL4A3, CHCHD4, TTC31, SLIRP-OT1, KIF18A, SSB, MIXL1, KCNJ12, ARID1A, ANTKMT, ACTR8, ZC3HAV1, GLT8D2, ZNF263, CCDC15, FCF1, SNORD55, C15orf40, GSG1L,
SLC7A14, PTPN14, RIF1, SMAD1, BAG4, MYOF, FUT4, DNMT3A, KIAA0825, NPY5R, RANGAP1, METTL8, MRPL46, CYBRD1, ACTL10, PRKRIP1, ZFP28, FAAH, DNTTIP2, FBXO43, TOMM20L, CEP104, CCDC28B, CUL3, THADA,
SLC16A4, TUT1, FBXO38, TKT, HYKK, ASAH2B, FKRP, EPB41L4A-DT, FAABTP, LGALS8-AS1, MRPS33, MED21, ANKK1, GP1BB, ACTA1, CILK1, NCAM1, RAD17, CTH, FZD8, PRR13, COPS4, UNC50, DUSP10, AGO3,
NEMP2, AARD, TLL2, CSRNP3, HCN1, COL22A1, HS3ST2, FREM3, LPCAT3, PRSS23, CDC20B, NTS, LONP2, MRPS24, NUDCD2, TOMM5, AVEN, KPNA6, MSX1, FYTTD1, SERINC1, IKZF4, KBTBD4, SHBG, ATP8A2,
MYB, SPAG5-AS1, NBPF1, NRG2, CDT1, PHIP, ZBTB16, ENTR1, LYRM9, ROPN1L, YAE1, ALX1, ARPIN-AP3S2, SLC20A2, RHOJ, RBMS1, FABP7, PTGS2, PLEKHG5, EXOC4, SLC10A1, MOCOS, MGAT4B, C22orf23, WDR7,
USP15, MOBP, TRIM24, CFAP74, SNX18, MORN5, B3GALNT2, NCSTN, PSMG2, PPP4R3A, C9orf43, ZNF669, ZFAND6, GNAI2, FAM162A, HSF4, ECRG4, B4GALT6, CDKL3, ADAM33, OLFML3, AHCTF1, CFAP65, ADIPOR1, FANCM,
RASL11B, DMAC1, IRAK4, CDKN1B, N4BP3, ANO8, GALNT8, LINC00092, TNFRSF13C, ANKRD44, RCE1, EREG, MAPKAP1, EVI5, SMAP2, MFAP1, USP43, RNASEH1-DT, RHOH, MIR3936HG, NUDT1, LRRC57, SPIN2B, SLCO4A1, TM9SF1,
TSPAN33, WDR17, METTL23, ZNF148, CWF19L1, ZNF681, COQ8A, PRKAG1, PIGT, POR, TMEM101, RPL22, PACRG, HEATR5B, C18ORF21, FAM216A, PACSIN3, TTC32, PLA2G1B, STEAP2, LRP11, USP4, MTMR7, MYH11, ITGB5,
SZT2, POLE, VPS37C, LOC439990, PLK3, PLXNA3, ANKRD18DP, PRDM12, YWHAQ, EIF3H, PLEKHG2, FBXW9, MAF, STK36, PHYH, MOB3A, TCP11L2, IRS4, ZNF721, A1BG, COPG1, PDZRN3, C5orf15, KNDC1, FGD6,
EIF5B, ZNF614, CPSF1, RNF182, ZSCAN25, MATK, ACOT9, JMJD6, H2BC21, LOC652276, NUP133, HMGA2, DUS4L, HIGD2A, BORCS7, ATXN2L, BSG, ACVR2A, KCNAB2, ARMCX2, HMCES, WSB1, H2AZ2, YWHAZ, DDX50,
MISO1, TOP3B, SNORD101, MIR4733, ADPRH, TYMSOS, HDAC9, COQ9, SAR1B, DRG2, ATG14, INTS6L, CARNS1, PLEKHJ1, AZGP1P1, EIF3B, GNRHR2, ZNF222, BTF3, NBAS, TUT4, TGOLN2, TMEM97, RNPS1, HOXD11,
ASIC1, NEUROD4, SNORD96A, CNOT8, WDR13, HNRNPH2, MTO1, FBLN5, FAM171A2, NCOR1, CCNG2, ANAPC10, CERS2, STEAP4, DHX35, IKZF1, SARM1, NDUFA7, ZNF543, CNDP2, PAX7, GXYLT1, COL7A1, SSPN, LINC00339,
ADAM17, SENP1, LOC284385, PYROXD2, TBC1D9B, MTARC2, CASC3, SLC66A1LP, ARHGEF37, LPP-AS2, MIR4714, TSEN15, RAB27B, ADAM19, CLVS2, HS3ST3B1, MTG2, POLR2B, BRF2, TRIAP1, LCTL, SEMA7A, MAIP1, FAT4, RSRC2,
DPYSL3, MTIF3, RIPPLY3, TMC6, ILKAP, GPR83, WDR73, ZNF143, IGBP1, GEMIN4, CCDC134, ADAM23, TALDO1, SLC5A7, NDOR1, PCDHA4, ZNF513, GPAT3, MRPS16, SYNE2, NDST2, LOC401074, HMGCLL1, ANKRD37, PCDHB5,
WDR20, VPS50, AMER2, ADAMTS7, PLOD2, FZD4, HDDC3, GOLGA2, SDHAP3, EXOSC1, CDC7, MZF1, RMC1, NDP, TPR, PTPRR, MIDEAS, FAM20B, PHETA2, MED11, PI4KA, LHX1, TRIM3, DHFR, HES7,
H3C11, LOC595101, B3GNT1, BCRP2, LHFPL1, KRT8, NIF3L1, SYN1, RNF19B, ADH5, S1PR3, LOC147804, GRM8, LOC100129845, BICRAL, RAD21, DMAC2, MTMR2, RBM28, IRAK1BP1, CEP120, ACAD11, HIBCH, SKIC8, PLXNB1,
WDR74, IKZF5, ZPR1, AMIGO2, COPA, ERLEC1, FDXACB1, ZNF300, LOC550643, MTMR10, TSKS, DHRS13, NCBP3, ZSWIM7, CBLN3, SMIM10, SERPINB3, ACTRT3, TSEN34, FEV, SPHK1, DNAJC3, NFATC3, DHX38, PECR,
NUP62, FKBP4, MCEE, BBS1, TAF2, CGRRF1, CHGA, GGH, SEC62, TPD52, AFG3L2, CFAP119, PPP1R16B, PLOD1, PTPRM, PRTFDC1, SNX9, SORCS2, SAC3D1, PTEN, COA5, BET1L, ASTN1, ADHFE1, DPY19L4,
GIT2, PAPLN, ITPRID2, DDX47, ARPC5L, HELQ, CDH11, PHLDA3, PCDHA10, FNDC4, NUP50, PGPEP1, EI24, ANKRD52, CAMLG, IQSEC3, CIITA, APEX1, MARCHF5, METTL6, TTC27, LEPROTL1, MTTP, EZR, HYOU1,
MAP3K15, PAIP2B, IRX3, RABEPK, RBM14, SETD7, HAUS2, THRB, RIC3, LYPLAL1, DIXDC1, ABHD5, PLXDC2, PAH, ANKS1B, NFATC2, LRRC36, ADAM28, NEK2, GALE, SAP30BP, SMIM15, MIR374A, CATSPERQ, TMEM260,
GNG3, DNAJC28, CHST15, CXXC4, PRORSD1P, GRIA3, ORAI3, SS18, SHROOM4, STEEP1, AAGAB, RTL6, IGF1R, CAB39, IRAK3, PPP2R3C, LRR1, CDC37L1, GADD45B, LCN10, MIR4736, CDC26, CXCL5, CA14, TYW5,
ENOX1, UBR4, VWA8, STRIP2, VPS37A, RPS6KC1, BMP2K, MIR3184, TRAPPC6B, ENSA, TIMM10, LRPPRC, ALG1, TOPBP1, SLC31A2, SOCS7, RBM7, UBXN8, MAP7, DYNLT5, ELP3, SCCPDH, PPP5C, ZNF101, H3C6,
RSAD1, BET1, ARHGEF4, SYDE2, LOC400456, CCDC169, MYO1B, BNIP1, SYF2, ZDHHC14, ALDH3A2, CUX1, KIRREL1, LOC646851, HYMAI, LHCGR, MIR3165, UEVLD, ST7L, GADL1, SASS6, SMAD6, COMMD9, DLX1, MIR4651,
TTC33, MRPL57, PRH1-PRR4, ZNF410, LOC100506233, RAD54B, PCBD2, ARF6, MCPH1, MIR373, BST2, UBL5, ZNF695, SLCO3A1, CFAP46, TKFC, ZNF114, RND1, RPS6KB1, LOC645434, YIPF1, SETD1B, TTC17, SLC24A4, FAM174C,
NOSIP, PDCD6IP, MYO6, TVP23B, RBMS2, CELF1, DUS2, NCKAP1, ACTR3B, ABCB7, EHMT1, RSPH3, CCDC169-SOHLH2, FHIP1A, LYVE1, RPS13, MKRN2, ZNF770, SLAIN1, WDR35, WBP2, TREX1, TCAIM, LOC150568, CD99P1,
LOC100507053, LOC100128164, C19orf33, PEX3, KAZN, LACC1, RPF2, LY75, BCAS4, UBN2, DOCK5, PLCB1, SGCE, LOC254099, CRCP, MIR4741, ADCK5, B3GALT4, TEFM, ZNF579, PEX13, SNAP91, DDX49, CSMD3, RNLS,
BDNF-AS, ABO, MIR193A, STAP2, SPAG6, METTL1, GPR37, MPZL3, LOC284395, ZNF846, LINC01530, ARSD, TMEM128, ARHGEF3, MSC, MSL3, LOC100506655, SPAG5, ANO5, IRF6, ZHX1-C8orf76, PRDM10-DT, IFT46, MAST2, N4BP1,
KLHL24, RMND5B, CLYBL, VGLL3, RILPL2, IFIH1, RFX7, ZNF461, OBSL1, MN1, STARD3NL, SIX1, SMIM5, EEIG2, VPS4B, ALG12, C21orf91, MIR4764, ANGEL1, ZNF581, GFUS, LOC389791, FUZ, SLC35D2, MIR4665,
PCDHA13, SOWAHC, NAA20, OSTM1, AP1S3, LOC100506012, AGFG1, GTPBP10, EMC4, GOLGA5, ZDHHC21, RCOR2, DERL1, ECH1, BZW2, UQCR10, RNF25, FOXD4, NRADDP, IBA57, HSPA6, PYGO2, COXFA4L3, CMPK2, TEP1,
GLYR1, TMEM135, AP5B1, MANEA, COMTD1, RAD1, HMSD, CCDC85C, FBXO36, LIN7C, TNN, TAF4, LRRC8A, CEP95, SERPINE2, AHCY, SIX4, DOCK7, FBXO6, KBTBD2, CCDC136, STK10, CHDH, CMSS1, DEF8,
AQR, SOS1, C11orf58, MAK16, TMEM14B, CYBA, PEG10, TTC21B, RGS17, SOWAHD, GLYCTK, ALOX15, SETD2, MAN1A1, ITGA1, FMC1, DYNC2I2, C5orf47, KLHL35, CER1, PCDHB14, GAR1, SLC2A8, AKIP1, LOC400027,
BUD13, EDAR, USP53, ZNF777, EXOSC3, ERI2, GDF7, FRG1, PRPSAP2, LOC100288974, TACO1, CISD2, DNAJC2, PHB2, NAPRT, RP1-177G6.2, H3C2, ZNF418, ROR1, SNX13, KLHL27, TCHP, TRPM3, DPYD, RNF43,
ELAVL4, KANK4, CARMIL2, IKZF3, MED19, CNN1, SERP2, SNORA54, UBE2F-SCLY, FGGY, BRF1, DLST, PTPRG, ZNF181, PCDHB1, CENATAC, THAP8, USP51, MAPKAPK5-AS1, BRD8, CATSPERZ, VPS26C, HENMT1, ZNF202, RTL8A,
OTUD4, RGS5, NDUFS7, HTATIP2, TECTA, GPX6, ACVR1C, LSM7, MIR1538, COL4A5, OPHN1, DUSP18, HM13, ZNF641, GIGYF2, ZNF684, TNFRSF11B, NAA38, LOC100505678, TIMM10B, MRPS26, PGBD4, DDX11, PSTPIP2, SNORD79,
MARCHF4, ZNF629, MRS2, PCLAF, XRCC3, SUZ12P1, NSG2, SDHC, PAOX, SNORD44, PPP1R3E, MRPS21, RABGEF1, NICN1, HPGD, BBS4, PUSL1, NDRG4, RBM34, AGPAT4, NFE2L2, BTBD8, MIR2277, FZR1, LAMTOR5,
TMTC3, LBR, NOTO, KIF21A, L3MBTL3, RIN3, THSD1, DAGLB, PHKA2, SYT14, PLLP, NPAT, RUSF1, R3HCC1L, MAD2L2, WT1-AS, SRSF9, SGF29, SMDT1, MIR3917, MNX1-AS1, LOC646862, GASK1A, CROT, SDCBP,
BIRC2, PPP1R7, GABRQ, LZIC, CRISPLD2, LOC286189, PCGF1, GRIN2A, FBXO24, ATOSA, MED28, ATP10D, PELI2, CATSPER4, HECTD1, SOX5, FGF14-IT1, SAXO2, KCTD19, PLCG1, ACBD3, CDK19, S100A13, ZNF875, VPS33A,
PIGK, HEXA, CENPM, HMGB1, FH, MYO3A, PI4KB, SCN9A, MARK1, CITED4, SEC24B, GLCE, KDM2A, KBTBD3, FBXO16, RAB11FIP1, LOC391322, PTPRD, C8orf44-SGK3, NUDT5, RBL1, OLFML1, TP53TG1, TSPYL1, NOD1,
PRDX2, GPRC5A, SLC9A1, RASD1, CLOCK, PRXL2C, EPSTI1, FAM220A, RBFOX1, ZBTB8B, ADCYAP1, PRUNE1, ORC5, PGAM5, RNF217-AS1, TEX261, PEX19, TBC1D14, ATP6V1G1, GNPAT, MNS1, MANEAL, UBA1, NMB, LOC253039,
SCRIB, C19orf81, GNB4, MTMR6, TBPL2, MSANTD4, TDRKH, DNAJC25, TPP1, DCAF6, SYNPO2, TP53BP1, CORO1B, TLCD4-RWDD3, ESR2, SLC61A1, CPNE5, CTTN, MAP3K11, RPUSD2, C5orf34, APOBEC3H, AFAP1L1, RRP15, KTN1-AS1,
BABAM2, ZNF670, ZNF678, AEBP2, SS18L1, DBX1, GATC, BIRC3, WDR75, SOX12, ACSL3, PCDH7, HEXIM2, MIR4311, KMT5B, GOT2, EIF2D, SMURF2, PRKAA2, TLR2, DOHH, CRADD, INTS1, SLC38A10, ECEL1P2,
METTL3, ASB1, DLGAP1, GARIN5A, ALDH4A1, ELP2, TERF2IP, ERI1, LMNB1, TTC13, SNF8, PDPN, CCDC77, THBS4, PSENEN, TAF13, LOC100129480, ATP2B2, B4GALT4, SLC15A3, ZNF668, LRAT, ACVRL1, FTSJ3, JMJD4,
USP11, CASC15, POLR2A, ULBP2, ZBTB2, SETD1A, ZNF577, BTAF1, PATZ1, STX10, GIPC2, FOSL2, SRPK1, RUFY3, ZC3H6, SPG11, RFT1, MEGF9, SLC6A9, TOP2B, CAPN10, SRRT, LYRM2, PNMA8A, EXOSC4,
TUBGCP3, MRPL53, ETS2, STX11, ADGRV1, AAMDC, SLC7A2, ERICH6, LZTS2, ATM, MIR4757, LTN1, LMAN2, HRG, RNASEK, ILDR2, CDK2, SPSB3, INKA2, PARP15, MOGAT3, ZNF780B, POLE3, SLFN12L, CRTC3,
CLCF1, FBXO45, CA10, CPEB1, NUDT10, LOC100505854, ELL3, NARS2, RSL1D1, LRRC4C, BTBD9, ITPKB, CORO7-PAM16, BCL7A, GNAI3, THG1L, SEPTIN11, DKFZP434A062, RBM10, COPS5, METAP1D, CHRNA3, COMMD1, CXCL17, BCKDHA,
NPY1R, PRKAB2, SEC22A, CAMSAP2, IGFBP6, ZBED11, ZNF23, RPTOR, PHF14, EFHB, TEDC1, GUCY1A2, GPATCH3, UCHL3, SUGP1, CMAS, MIR30E, PTPN11, LOC100128640, RFTN2, FSAF1, MMP25, NMRK1, MT1IP, MYH7B,
FGF5, LINC00612, DHRS4, BRSK1, FRY, DNAJC7, CCDC106, VPS39, WDR53, LOC100628307, GDE1, BCKDK, FLJ32224, DCPH1, ITPR1, TPD52L1, ADRA2A, FBXW8, GPR75-ASB3, BCAS2, SLITRK5, SMAD4, ZNF302, TMEM198, DMAP1,
COPB1, GAB1, FIS1, ZSCAN30, PCBP1, VTN, SLC49A3, LOC100505876, ZDHHC16, NUDT11, MYH9, ANAPC13, KIF1B, RABGGTA, VWA1, SNORD58B, NUP43, FBXL18, SCAF8, PCDHB4, C11orf52, OTOP3, MIR301A, ZNF391, CTNNBIP1,
HIRA, MIR4530, CCDC121, COL12A1, AFG3L1P, RETREG1, MRPS27, CRPPA, MARVELD1, USO1, WDR91, CPOX, AFAP1, C6orf141, CD302, GATD3, TMF1, CHGB, UBE2E3, ZNF701, SMYD5, HDAC2, H3C13, FLRT2, HSPA7,
TAF9, MIR203B, WDR38, FANCD2, ETHE1, FITM2, STOML2, KIDINS220, PIKFYVE, GTSF1L, STK11IP, SMS, DDAH2, HSF1, DHRSX, CENPP, EIF4E2, TMEM222, ZFR2, REEP3, GLOD4, NOVA1, KIF9, BAIAP2, TSTD1,
ZNF486, PRDM16-DT, ST7, GMNN, GFI1B, TTC23, ZNF282, RUFY2, AKAP7, PARVG, MYNN, EDC3, BCCIP, PWP1, SVIL, ADGRL2, EOLA1, NOTCH2, MEX3A, LOC100130093, C8orf44, ITFG1, STMN3, INPP5B, DSG3,
MRPL17, KRT18, SKP2, CHERP, UBE2D1, SMAD2, SNAPC5, ATP6V1H, KAT2B, PHLDA1, NSUN5, DFFB, TDRD7, DRD5, AIMP1, FBXO27, DUSP16, PTRHD1, PARP14, ZSCAN26, GALNT18, HUNK, LOC100131289, DEPDC1B, DHRS4L1,
GPM6A, MCHR2, APIP, WDR70, STYK1, RPSA2, RBMX2, LEF1, ANKHD1-EIF4EBP3, DPM1, LOC100131208, ITGB8, RNF138, AMACR, ZNF195, TEC, SUCO, RNF220, ZNF430, ATP23, SNRK, DNAL1, DIS3L2, LOC152217, FABP5P3,
TUBB2A, NXPH2, LOC84989, HERPUD1, MRPL12, RUSC2, WWTR1-AS1, MIR4426, PTENP1, CSNK2A1, WWC1, PNO1, SMIM20, AHI1-DT, BANF1, LOC100130894, FAM168B, EFNA1, GPR37L1, C11ORF48, PCIF1, PCSK2, TPK1, GAD2, FZD10-AS1,
ZNF428, LOC147727, PLCXD2, SREK1IP1, SULF1, ACP7, YPEL2, MIR548J, SPAG9, TAF9B, ENDOU, MVD, LOC728012, DHDDS, CATSPERE, APH1A, LINC00526, CPT1C, COLEC11, PIGL, PSMB1, ANGPTL4, BTBD7, CACTIN-AS1, KPNA3,
RPN1, SACK1H, LRRC41, FGF9, CD52, GADD45G, RNF125, SLC5A8, TANK, BEX4, NBEAL2, SHISA9, EFHC2, ARID4A, CNN2, SLC35F4, ATF7, PRIMA1, TXLNG, XRN1, NENF, C3orf52, CLHC1, ITSN1, MIR4738,
NR0B1, DLG1, HSPB6, C1QL4, PTPRN, PPP6R3, USPL1, ZNF621, HMX3, NDUFA3, LRWD1, NEURL2, TTC14, ZACN, TNK2, LOC648987, MIX23, LINC01465, CNOT6L, ZNF586, NEFM, MTX3, SOCS2, CLTC, GABPB2,
ZNF670-ZNF695, SUPT5H, OR9G9, IMMP1L, UNC13A, UBR5, ARMH4, DZIP1L, FAM120A2P, AASDHPPT, MIR4674, C2orf76, SQOR, POLR2L, EHHADH, USP33, MATCAP2, TCEA1, IDI1, EPHA3, SFT2D1, NDUFA8, C22orf39, NIPAL4, MRPL13,
PDE6D, LOC100129726, WARS2, SUMO1, KITLG, TXNRD3, DNAJB9, TSFM, TMEM94, CDON, ARIH1, KRT7, PTK2, UQCC3, ZNF285, RUBCN, NEK10, PPCS, CCNE2, GSTP1, CDH2, LINC00652, POGLUT1, SMIM13, GTF3A,
FHIT, OTP, SEMA5A, GCM2, SNORD45A, SMO, ICAM1, ARL3, PMF1, SMTNL2, CEP70, LOC220906, ATP1A1-AS1, MAPK6, RNF135, TMED10, DCBLD1, LOC338758, GALNT5, CAP1, LOC728739, ALX4, SUSD4, TRAM1, RASA2,
USP25, OXR1, LOC729178, DDX60, ECT2L, SMIM26, ATRIP, TMEM179, LOC100271836, SIGMAR1, EPN3, AHI1, COQ2, RNASEH1, UIMC1, SLC35A2, GALNTL6, NKAP, PNKP, TMEM138, FSBP, TMEM68, ANKIB1, TRMT5, FANCC,
DDX31, LINC00469, MIR3199-2, ATXN7L3, NUDT8, PPP1R12A, SP3, SUZ12, KLC2, LOC100506713, KPNA2, SLC7A11, SVBP, DENND6B, B4GALT3, MED24, FHOD1, RCAN3, YIPF5, EME2, CARD8-AS1, PMPCA, C2orf69, LOC100505806, ELP6,
USB1, NT5C3A, PPP2R5E, ACER2, CNKSR3, ATP8B1, ZDHHC17, WDR31, RBM25, LRRTM1, ATP5PB, ATP13A1, SLC25A4, LRRC49, CERKL, AURKAIP1, LOC100506660, TMED2, ZC3H7B, YARS1, GGCX, TRPC3, ZCCHC7, YME1L1, MRPS18C,
CEP19, ERCC3, TMEM25, LRRN1, ZFP30, RGS7BP, SLC71A1, PSRC1, LOC728723, MOB1B, CYTH4, IDH2, FAM78A, ZRANB3, COG8, DRAM2, RBM22, MRPL22, ST8SIA1, TIGD4, COX8A, DNAJC8, GALM, EBF3, HOXB5,
TWIST2, MDFI, CCDC43, EMC2, MOGAT1, ZC3H8, TCEAL4, FOSL1, GPHN, MOK, ST3GAL1, FAM76B, ALDH1L1, RBBP8, NTRK3, NRIP3, DUSP4, SRY, DSCC1, NID2, CNOT7, TMEM11, MIR548H4, VPS51, ST20-MTHFS,
ANAPC16, F5, SNORD83B, CMTM3, MIR181B2, PLPPR1, MIR3190, HSPA12A, ERAL1, FBXL12, NUP210L, ERBIN, CDC42, IFT52, GSR, NCOA7, LOC150776, MRPS14, TBCB, CCDC157, ATP13A4, DTX3, RBM19, THBS1, CHST7,
TUT7, LOC729506, CDH9, ANKRD2, ETFB, PIEZO2, JAKMIP2, GADD45GIP1, GOLPH3L, TOR1AIP2, PLAAT1, KAT6A, PPP4R1, SIX5, MIR658, GOLM2, DYSF, BCL2, TMC7, KIF22, ZNF574, GPAM, C1QTNF6, DCK, ZNF365,
C10orf95, CENPS-CORT, MIR4479, BMS1P4, LRRIQ3, ERN1, PIGC, MTBP, CENPL, NIPSNAP3B, DROSHA, LOC100129662, TIFA, USP30, THAP7-AS1, PTER, IL17C, PJA2, NFAT5, TRAPPC11, CRYL1, LOC100287216, DAPK3, ACTR3, RFXANK,
SNORD49B, PSMB2, SNRPD3, ZSCAN16, ERLIN2, ADAMTS8, THOC6, EMC6, ARRDC1-AS1, FIBCD1, CDKN2B, CNPY2, MRPL1, ANKRD11, RNF13, CBY1, AKAP9, FBXW7, MIR4728, THAP10, ZNF606, SCMH1, SLC4A3, CNMD, CCDC40,
DGAT2, ZC2HC1A, PIGU, LOC407835, MIR4664, NFX1, FRA10AC1, MIR4754, EIF3J, FAM43A, CNTNAP5, BBS10, BORCS6, HMOX2, GTF3C4, FAM222A, PIP4K2B, LRRC59, PRMT2, ATL2, PALB2, MAPK10, VPS36, PYCR2, TMEM115,
EEF1AKMT2, NPM2, FRMPD4, TMEM267, PABIR1, GPRC5B, IST1, TIPARP-AS1, FOXO4, C10orf67, FBXO17, HEMK1, B3GLCT, C2orf80, PDCD2, PRELID3A, MFAP3, SYN2, LOC100507240, TANC1, SRSF8, COG2, NDUFB6, TBK1, BEND4,
ZNF75A, ESX1, HDAC1, ATP5PO, NEFL, OLFM3, VCAM1, TOM1, NPHP1, LOC284215, ISG20, SPTSSB, ALG8, GOT1, DENND6A, RWDD1, GFRA2, CCNO, TOMM40, TEKTL1, SUSD1, ADPGK, RIGI, CRACR2A, LOC400752,
FRZB, C1D, SPATA3, PPARGC1A, SNX21, TMEM63A, TTC4, LIN7A

Set: CHD1 H1-hESC hg19
